GO term: mitotic septin complex
Species: Candidozyma auris
Database: Gene Ontology annotations
Description: A heterooligomeric septin complex that acts during mitotic cell division.
Identifier: GO:0032151
Parent terms: is a septin complex
Aspect: cellular component
Evidence codes: IEA electronic annotation

Genes annotated directly: part of, IEA (4):
B9J08_003359 B9J08_002323 CDC10 B9J08_000945
